Regulon: CBF1 binding targets
Species: Arabidopsis thaliana
Database: Plant Cistrome DAP-seq (O'Malley et al. 2016)
Family: AP2EREBP
Product: C-repeat/DRE binding factor 1
GEO sample: GSM1925055
Assay: DAP-seq on native, methylated leaf genomic DNA
Peaks: 6942
Target rule: peak summit from 1,000 bp upstream to 200 bp downstream of the gene start

Genes with a peak near their start (2479):
AT5G41850, AT2G05995, LGT9, AT2G23390, AT5G37170, AT5G14450, MRL7-L, AT3G45443, LYK4, EBF1, GRF10, STT3A, OFP13, AT5G27370, CLPC1, CHX18, AT3G62200, AT1G45160, AT1G73180, AT3G50380, AT4G13070, XTH6, NTL8, PUX3, AT4G10030,
AT1G45180, ERF11, AT3G03847, AT5G38820, GR1, CPK15, AT4G16748, NIG, AMR1, AT4G20690, AT5G18210, AT3G21900, GTE7, AT3G18250, RAD23A, HAC5, PYL7, AT3G62528, AT5G49900, AT5G54970, AT3G54363, CRF4, AT1G60525, ATAF2, AT1G36030,
LCR9, AT4G33940, MIR398a, MC9, AT1G78040, AT4G17540, KNATM, AT5G20580, AT4G12005, SKIP5, AT2G01720, AT3G01430, ATU2AF35A, AT3G18362, MEF20, AT5G04170, AT3G16710, AT3G05000, AT1G74730, PAPS3, AT3G50682, AT1G27890, AT1G74350, ABCA8, RPB5E,
GLX2-5, MLP28, ATCHX8, AT1G71410, MRPL11, AT3G60897, AT3G23660, AT5G14230, MAMI, FLA16, TBL2, AT1G50660, AT3G60420, HVA22K, AT4G18520, AT5G22320, LOX5, AT5G54850, AT5G41580, AT4G13955, MCT2, AT5G39000, ENODL19, AT2G21130, AT3G10439,
AT3G55290, HTB2, AT1G53010, AT1G22065, AT4G29690, PAB6, AT1G29530, AT3G07090, AT3G07860, AT4G39952, AT4G27880, RARE1, TTN1, AT2G45710, AT4G16500, LBD11, AT5G38210, AT5G56570, ALG12, AT2G24560, AT5G25470, AT1G55160, ASA2, AT1G63830, AT5G42860,
AT2G28920, AT1G04670, SAUR28, AT3G52030, PDIL5-4, AT2G38480, AT4G00585, BSK7, SAUR26, KEA1, AT5G44710, EMB2219, LCR31, AT3G55760, AT5G13310, AT1G49390, AT3G24190, AT2G34970, AT2G45161, ATCSA-1, AT3G01560, TRP1, AT1G77840, AT4G19380, SDN2,
AT4G38140, Cpn60alpha2, AT3G27025, ZIP3, AT4G33980, AT3G30841, AT4G20030, AT5G11850, PWP2, ATCHR12, AT3G12350, AT3G48550, AT4G30650, LOI1, AT5G52660, AT4G21930, AT5G22820, AT4G32190, PUT5, SAT32, AAP1, AT5G20110, COR413IM1, AT4G38980, GLX1,
GSA1, POLA3, AT4G38401, AT1G68568, NAC005, Cpn60beta4, AT3G02740, AT2G43140, AT2G43580, AT3G15200, AT2G34380, VPS20.1, PTAC5, AT4G02370, LTI30, AT3G55570, SPPL5, FRS6, AT3G11890, AT1G13930, AT5G47660, AT3G60980, DRB4, SPS2F, AT2G26511,
AT3G46630, EC1.5, TBL25, AT1G53340, XTH13, BGAL9, IRT2, AT5G05550, AT2G27830, AT3G60410, AT3G11960, AT1G23610, AT1G09640, AT5G60670, AT3G25060, KIN2, AT2G05500, AT2G03310, AT2G16660, AT4G38410, NAP57, AT4G14620, DRT102, AT2G36570, PRF5,
AT2G44640, CYP71A19, LEA4-5, AIRP2, AT5G60470, RIC3, AT2G31600, AT4G10740, AT1G08530, AT2G28150, AT5G02640, CYP72A7, AT1G54670, MORF3, AT1G56270, AT5G06865, NUDT2, AT5G47300, AT4G25660, CYP81D5, AT3G24150, NATA1, AT5G59305, AT1G54410, AT1G55630,
AT5G40670, HBT, AT2G33655, AT3G61260, GALS1, ABCB1, GA3OX4, AT5G15581, CHX25, MEE27, SNRK2.1, PRORP3, AT4G25550, AT4G20840, AT1G76590, TRANS11, AT3G22121, AT3G15710, AT3G01850, AT5G38720, TGA3, AT1G01970, AT1G49475, AT1G28540, AT4G11040,
AT2G14255, AT4G33905, RFC3, SAUR27, GAUT6, DEAR2, AT5G45920, AT4G17100, AT4G28920, AGL58, AT5G22540, AT5G15740, FZF, AT4G32800, AT5G25754, FRS9, PUB18, AT3G54802, AT1G01930, AT1G22410, AT3G26950, SHS1, AT3G06160, AT5G61050, AT5G38750,
ST2A, NUDX1, AT1G28500, AT3G54400, AT4G13400, NFU4, GDPD4, AT3G63360, AT3G11773, SUVR4, AT1G18430, AT5G57720, AT1G79290, AT3G58420, AT2G03330, AT1G16705, RECQL2, AT5G11580, TAS1B, RAV1, AT5G15820, AT2G23118, ZAT6, EXPB3, AT3G01085,
AT5G04160, DEG3, AT2G23348, TOM3, AT1G26200, LON2, TOP3A, NAC048, PDC3, GPP1, AT5G02615, AT5G23350, AT2G33550, COL3, RPL3P, ITPK4, AT3G53930, NCRK, AT5G05220, VIP2, WUS, AT3G19990, AT5G19370, CLE13, BIL4,
AT5G57080, AT2G38870, AT1G32172, emb1129, BOR5, AT2G41550, AT4G18975, AT1G63230, UGT89B1, AT1G25400, AT3G49400, NAC027, AT5G43680, DEP, AT2G16360, AT3G13140, AT1G26100, AT2G09838, AT3G42148, AT2G35540, AT1G48590, AT4G09520, COX17, AT4G36010, AT4G01985,
AT5G10350, AT2G43150, AT3G26782, ARF16, AT3G24530, AT3G53970, AT3G04854, AT2G46915, CDT1, AT3G06545, AT3G03405, AT2G36600, ESP1, AT1G24600, AT3G15480, KIN1, AT3G61540, WCRKC1, AT3G55680, AT3G05130, AT5G46600, AFP2, sks15, TMT3, AT1G16445,
TAS3b, LBA1, AT5G13260, EHD2, AT5G17847, AT1G53400, AT1G10865, AT5G09540, GG1, SAR1, UDG4, AT5G55330, GTE6, AT2G33520, AT4G18030, AT1G27210, HCF136, AT1G71828, AT1G64405, AT4G13110, AHP5, CPSF73-II, AT3G22850, AT1G01230, AT3G53600,
AT2G25760, AT1G69480, COR15A, AT5G39410, AT1G11125, AT2G47120, AT3G04890, HIPP20, CAND1, AT4G39570, NTMC2T5.1, AT3G44970, AT2G25185, AT4G03610, APC1, GLDH, AT2G21187, AT4G21570, CSLG1, AT1G26640, AT3G24710, AT1G67365, NEK3, AT5G11325, MIR848,
APG8A, AT5G13200, AT5G64480, AT5G02710, AT3G09860, AT3G09440, SOL1, AT5G65650, AT5G45910, AT4G17453, WVD2, FIP2, AT5G44330, AT4G20220, LTO1, APE1, AT2G42310, AT3G09505, SUMO3, AT3G17675, AT5G58020, AT5G42210, AT4G12290, AT3G63340, AT1G61590,
ACD1-LIKE, LARP6a, PIPK10, NAR1, AT2G37810, AT1G68270, WRKY67, PHB2, AT2G36895, AT4G15450, AT1G29270, MES6, PDE338, ENODL1, RP2, AT2G44830, AT1G04930, AT4G11845, AT1G77680, AT2G45700, GSTT2, AT1G63310, PIP1;4, AT2G01422, AT5G18630,
AKR2, AT3G12470, AT4G13990, AT5G22545, AT2G36320, AT2G33690, AT5G05330, AT5G44320, AT2G22590, AT3G13500, AT3G06150, AT5G11960, AT4G35820, AT2G43445, AT2G34990, FRUCT5, AT3G01520, AT5G21020, DPBF2, AT5G53050, AT3G25080, NF-YC7, AT4G38552, AT4G33070, AT2G27790,
STOMAGEN, PUB45, AP4.3A, AT5G57310, CRCK2, BAG4, ATI1, AT5G13560, NPX1, DGK1, AT4G00467, AT5G07140, AT3G11950, AT5G61495, AT2G32090, AT2G27630, AT5G66840, PRA8, AT3G01930, AT2G26692, AT1G11770, AT4G38760, AT1G67360, AT2G15320, AT4G14000,
AT5G02960, TLP2, scpl48, ABF1, AT5G45360, CHR1, AT4G23760, AKR4C10, LEA3, AT1G32928, AT5G51420, AT4G24160, AT5G42370, Tic20-I, COL4, AT3G08920, AT5G17570, AT2G22340, AT1G80930, AT1G27640, AT4G36660, AT3G54910, DIR5, AT5G13070, RKP,
RAB1C, MTO1, CXIP4, AT5G61330, AT2G16595, SRG1, AT1G19290, AT2G40200, AT2G38030, AT4G27510, AT2G16810, TET3, ZF14, CKS, COR15B, AT3G44798, AT1G56540, AT3G49420, AT1G14940, RPE, AT3G20150, AT5G25360, AT3G26930, POM1, AT1G67920,
AT2G37200, AT5G13210, SULTR1;3, AT5G16100, CGR3, AT3G54366, AT5G09390, GLIP6, AT5G22840, AT4G38260, AT1G78070, AT5G65880, AT5G07030, AT2G17280, AT1G48150, AT5G66710, POLH, AT1G19110, AT3G22980, AT4G26055, AT5G61290, APC7, AT5G66810, RIC1, AT4G01410,
AT5G20790, PMP, AT3G15357, PPT2, AT3G14820, LOH1, AT1G49280, THA2, TAF8, AT1G76185, ZIP5, AT3G09550, MYC3, AT3G54360, VDAC5, AKRP, RAD9, AT4G18060, AT1G22270, PLP3b, MTHFR1, AT1G67310, MRH2, AT4G13130, LTI78,
AT4G02655, AT3G58180, AT4G31875, AT1G16800, MIR168b, NRS/ER, AT5G57510, RD20, AT5G01881, AGP18, AT2G46170, AT1G34220, ATRER1C1, ADK1, CYS1, AT1G78620, AT4G33930, AT4G23930, NAC050, AT3G58795, AT5G46874, AT3G14220, FtsHi1, AT1G78010, AT2G40760,
AT1G33265, ACBP5, AT5G07760, STV1, AT3G05940, AT4G12000, AT4G11870, AT5G13350, ERD14, MSH6, AT1G07901, GolS1, SFGH, PEX11D, AT5G18850, AT3G26700, AT2G13660, MIR158b, AT3G17430, AT3G29644, AT3G43580, AT2G34370, HOS1, WIN1, AT5G55505,
AT3G55930, PYM, AT3G51130, RP1, AT2G42920, RALFL31, AT2G41231, AT4G25930, MPK12, AT1G57610, TLP1, AT4G09340, AT1G58235, AT5G44850, AT5G11416, AT3G26590, AT1G14680, AT1G03740, AT1G20490, AT5G14080, AT3G21380, BGLU3, AT5G24570, MORF6, HPR3,
SRO1, AT5G63690, PHT1;9, AT1G08845, AT1G06720, AT1G50954, AT5G18970, AT5G14540, TXND9, SAP7, AT2G34530, DGS1, AT2G20110, AT5G47690, DEAR3, TRZ1, AT2G42320, AT4G31136, AT5G23610, ADK, AT5G18540, LCAT3, AT4G10270, AT4G14090, AT4G09530,
AT3G06170, BT2, GATA6, AT2G29520, AT2G26720, AT3G14431, AT1G11560, AT1G19410, CIPK2, DPA4, AT5G02021, AT2G43990, AT2G35460, RHON1, RLK902, AT4G22610, AT4G14300, AT4G34480, AT5G62350, AT1G74330, EGY2, AT2G46290, AT1G68940, GDU6, PnsB2,
CCP2, AT3G09630, PPC4, NP3, AT3G18535, AT2G02061, AT2G41130, AT4G38560, AT4G38090, AT5G44680, SIP1A, AT1G08890, AT5G11230, AT1G79160, AT1G54290, AT3G46570, CYP76C4, AT3G20720, AT1G11765, AT5G57887, AT2G47690, AT5G17500, COL5, VHP2;2, CAC3,
TCP17, GTB1, AT3G09030, AT2G42955, AT1G45170, AT5G14590, AT1G26270, AT5G19030, MEE44, AT1G62085, GLY3, DGK7, CESA1, YUC7, PAP9, WRKY26, ARA4, AT3G51500, RAD23B, BGAL14, MORF1, MEE48, Tudor2, AT1G45234, SRS2,
AT2G39540, AT5G06750, XCT, AT5G44980, AT3G16330, AT3G27230, AT2G25697, AT3G03852, AT1G26650, PANK2, AT3G62530, AT1G66360, SNRK2.5, NEK1, AT3G04525, AT3G52470, AT1G64820, AT3G32896, AGL67, LEA14, AT1G80133, AT1G27200, AT4G16490, AT5G01290, AT3G10440,
AT4G21920, AT2G46120, RAP2.1, AT5G23950, AT5G01170, TEM1, RCI3, AT2G25010, AT5G27470, AT3G60750, AT5G48340, AT5G59240, ACBP4, AMT1;3, IQD11, AT4G18300, AT2G20940, RNS1, AT1G74545, AT5G08360, AT3G07850, S1P, AT5G03100, GATA11, AT3G03410,
AT4G28200, AT5G42850, AT5G19960, PRHA, emb2742, ERF5, AT4G08868, FIP1, AT1G02070, AT1G50920, AT4G29620, JAZ3, AT4G38092, AT5G16280, ETP1, KCS19, ZYP1a, TMT2, ROD1, AT4G29640, RS31a, AT1G01453, CAM5, AT2G29620, LNO1,
AT5G05530, HVA22C, AT5G46720, SKS6, AT2G20835, AT5G07135, AT2G18190, AT3G17920, CESA5, YAB5, AT5G54067, FPF1, GH9B1, CSI1, AT1G10980, ABR1, AT1G50290, AT1G19025, AT2G15270, AT5G61140, AT3G18282, AT4G32530, AT3G54940, TROL, SCL28,
ERD3, AT1G60750, AT3G25210, Y14, ERD1, AT5G64090, AT1G20132, AT2G42425, AT5G25752, NUDX26, WOX13, AT2G33847, AT4G29390, AT3G06778, AT3G48460, AT2G04280, TPR16, RSR4, AT3G52740, AT4G19470, PFI, AT1G57613, EXPB1, AT2G27500, HSFB2A,
AT1G77940, AT5G43020, AT1G65080, TAF2, AT5G24340, GRP5, AT5G62290, MUR3, AT2G25950, MC2, UVI4, AT3G23420, AT2G05645, AT1G10410, NF-YB11, AT1G09590, PIS2, HVA22A, AT1G03270, AT4G28405, AT4G10140, AT3G45965, RIE1, AT3G11530, AT1G79600,
AT5G22100, AT1G72430, AT5G26110, AT3G06895, AT3G57157, AT2G47890, AT1G58170, AT4G21902, AT1G18382, AT5G63010, AT2G42170, TBL24, PSB29, AT2G35450, AT2G22900, AT3G17140, XXT5, AT5G49138, MAP2A, AT4G14840, AT5G13340, GATA7, RLP33, LTP12, AT2G21385,
AT2G31990, AT5G67020, TAF13, MEE5, AT5G65960, AT5G06165, AT1G53210, AT1G63820, AT1G79300, OVA5, PLP3a, NPH4, WRKY15, AT5G41470, cycp3;1, AT5G18700, AT1G12470, AT1G30800, AT3G05980, AT1G14670, AT1G31720, AT2G17845, ATB' GAMMA, AT2G45820, UBC1,
AT3G14430, AT1G31150, AT3G27865, AT4G10112, CLE14, AT2G36130, NDF5, AT4G32140, AT2G37980, BTI3, MAP70-2, AT2G13960, GSL12, AT2G01680, AT1G51090, AT1G07615, AT3G19520, RABA2D, AT4G24805, XIP1, AT2G31940, CNX2, AT2G01070, AT1G55625, SIS,
ZEU1, AT3G28223, MEE23, MTO3, AT1G71500, AT2G43850, GH9B18, HGPT, AT1G72170, AGL75, APRL4, SWI3B, AT2G11462, AT1G55590, AT1G54300, EXPB6, AT3G51180, AT1G11110, AT2G38025, AT3G44800, AT2G46535, AT3G53820, PRF4, AT5G45730, AT5G59945,
XXT4, SLK1, AT5G47290, AT5G19070, AT3G46050, AT1G64500, AT5G61412, RABH1d, AT5G17840, scpl39, AT5G39370, TRM13, EXLA3, AT2G04100, EMB2730, AIRP1, AT4G29020, AT3G49925, THIC, AT5G16010, AT2G39100, AT3G01630, AT2G44630, AGL24, TRXF1,
AT2G37240, SPY, BGLU10, emb1692, AT1G19500, ER, CTF18, AT1G04200, AT5G51900, AT4G16190, AT3G25716, AT5G23520, VLN3, AT3G17712, AT3G53170, AT1G77880, PRA1.E, AT3G61715, AT2G19000, AT3G25573, AT1G16022, GT18, AT4G38405, AT1G10770, RALFL24,
AT1G73850, AT1G06730, MTM1, AT5G58520, AT5G20890, DRH1, AT5G62660, AT1G51270, ROC5, AT3G28700, CYP77B1, AT5G38197, AFH1, AT3G50650, SS1, COR413-PM1, OFP7, SP1L2, AT4G25433, AT5G53260, AT4G31830, BGLU19, AT2G41870, CXIP1, AT4G36640,
AT1G18415, MIR165b, AT3G03890, AT5G39090, AT4G36580, AMSH1, AT1G63810, DPMS2, AT5G54531, AT2G42520, AT1G13370, PRK5, AT1G03020, AT2G42450, AT3G42150, AT3G45770, AT1G70650, AT1G65342, AT4G14290, AT5G20225, AT2G44800, AT4G16150, AT3G19680, AT5G14210, AT1G15590,
NDL2, AT1G79170, FBP7, AT1G74370, GRP20, AT4G13440, FLA15, TIM17-1, AT1G80060, AT2G30780, CK1, AT4G08867, AT3G54510, ATGLR1.2, RPT4A, AT4G29400, AT4G21140, AT1G79030, SMP1, AT2G20495, MPK20, AT3G06570, NTRA, FUT8, ABCG5,
CIB1, AT5G22070, AT1G77420, EBS3, AT5G06755, AT5G07570, AT2G41610, AT1G70400, TET14, AT3G22440, AT1G75210, AT1G05380, AT4G39550, PP2-A1, AT2G13440, PTP1, AT5G49610, AT3G24518, LEA, AT1G06923, NDP1, AT3G57340, AT3G25577, AT3G28980, AT5G47229,
RAS1, AT4G02540, AT1G52100, MIR777, AT1G11850, AT3G09540, 4CL8, AT2G19630, AT5G58610, AT1G16680, VEP1, AT3G13840, AT4G23420, AT3G26470, CXE12, AT5G43950, AT5G44565, CINV1, AT5G59480, AT1G17350, AT1G47530, AT3G09310, TOR, AT2G03230, CYP707A4,
AT3G01860, sks5, AT5G11900, AT1G25682, TAF12, AT4G39170, AT2G41178, HVA22E, AT1G60380, cPT5, PES2, AT4G09560, GBF2, AT3G22070, AT3G12440, SSI2, AT1G78230, A/N-InvA, ROC3, AT3G01620, NRP1, FLA13, AT4G39838, CAK1AT, SOS2,
AT3G57450, PFK5, AT1G75860, BET10, ELO3, AT1G22980, AT3G27220, AT5G37050, AT2G16800, AT4G10130, AT4G13550, RACK1C_AT, AT5G19840, AT3G20710, BIN4, FIO1, AT3G22510, AT3G50850, MSS1, AT2G24545, AT1G08760, AT5G10910, TOPP9, PH1, AT1G80550,
AT1G05562, CCT2, AT1G13350, AT5G16210, AT5G47550, MYB3R-5, ABCB9, AT1G66500, AT1G11390, CNI1, AT1G03022, PCL1, ZFP8, AT1G27710, AT5G54720, AT2G46520, APG8H, AT4G16140, AT2G37820, AT3G51390, SCAMP2, AT1G66235, AT5G33330, ATXR6, SPA2,
AT1G48570, AT5G66500, H2AXA, AT1G18486, PRP40C, AtIPCS3, AT1G28530, AT3G09750, AT1G33440, AT2G44290, DGR2, SYP72, GSTU6, AAP8, CRSH, AT2G45990, PDV1, PP2C5, AT2G05510, AT3G50751, MYB119, AT3G32905, GSTU5, SCAR2, AT2G01021,
ROL5, AT1G22830, PAG1, AT5G57300, AT1G24290, LAC16, AT2G39805, AT5G38730, MMH-1, AT5G59830, AT1G75670, emb1473, AT4G26860, AT2G41600, AT5G67510, AT2G37370, AT2G27310, MIR824, ASF1B, AT1G29720, AT1G29540, BBX21, AUF2, bZIP16, AT5G37490,
AT1G01471, PELPK2, PERK15, AT1G01940, AT4G34540, AT2G41342, AT1G72530, AT3G26130, EMB2423, UGT78D3, AT4G31290, AT1G08870, CKB1, AGF1, AT3G50651, AT2G34910, AT5G42570, ARCK1, PUB17, SUN2, SGT, AT3G45245, AT5G04250, TRM10, PYD4,
AT4G03120, RECQ4A, RCAR1, OSM34, AT2G19780, AT1G78760, PK1, SWEET10, AT1G11655, AT1G19960, AT5G26790, AT1G04945, AT3G07025, PEX13, AT3G49410, STR16, AT2G41120, AT5G58210, E13L3, TFIIIA, AT1G01210, NAC003, AT3G24860, TAPX, SFR2,
AT3G14890, AT1G44770, AT4G31270, XIB, Cand2, AT4G31760, MCM9, AT4G26540, PAP21, AT4G19400, WIP4, RMR1, RHA3A, AT4G04340, AT1G10585, OPR1, AT5G17460, AT3G19500, AT5G58490, CYP71B10, RGL3, MAPKKK14, ERD7, AT5G19100, AT4G36052,
AT3G60730, HVA22D, SCL14, AT1G31240, AT3G61200, AT4G18680, AT3G57570, TOPP7, NAC069, AT1G05740, AT2G37580, AT2G22821, AT1G50910, AT1G70640, AT4G01640, AT5G40540, AT4G31030, AT5G38710, EDA30, AT5G02450, AT3G18870, AT3G02750, AT5G38670, MYB25, AT1G10747,
AT1G18265, AT2G38430, AT2G40233, AT3G05640, CYSA, AT3G57540, AT2G40400, RDUF2, AT4G02420, PLDALPHA1, COQ3, AT1G54920, AT5G10700, AT1G02330, AT5G08540, AT2G14846, IAA29, STIPL1, AT5G64160, GC2, RABA3, AT5G10900, DRIP1, TH9, AT2G25964,
AT3G62240, FTSH11, AT2G47115, PDCB1, AT1G33600, SAUR29, AT3G02290, AT3G51510, NAGS1, GAUT10, AT3G22961, EMB2771, AT2G39710, ATTPPA, DI21, HAI3, VPS35C, RABH1a, NG1, RECA2, ALF4, AT1G44780, PRA1.G1, AT5G58030, ARI8,
AT3G03320, GSTF10, AT2G45730, AT1G11550, AT4G27530, ALMT9, AT3G43250, AT4G11270, AT4G14280, PNC2, TT5, AT1G59660, AT4G21926, TPR3, BGLU7, AT4G13220, AT3G03070, AT1G11380, ABO5, AT3G09980, AT1G07870, AT3G12502, AGL103, AT1G74410, EMB3011,
AT1G78530, CNGC10, PDX1.2, AT1G29041, emb2411, AT3G09585, AT1G55546, AT1G67950, AT3G17640, AT2G31010, AT2G18193, AT4G27560, AT1G73920, Hop2, AT3G06070, SYP32, AT1G51370, AT5G26912, AT5G52390, AT5G07960, AT4G29570, AT1G52270, ACA4, MOT2, AT3G10415,
XLG2, AT2G42550, UPL2, AT5G47380, ATK2, KDTA, SGT1B, AT5G42635, AT1G50450, ATGRIP, TAP38, ProT3, AT4G33060, AT3G08910, ENODL17, NKS1, AT5G14440, MED32, AT2G21690, AT1G18490, AT4G30780, CSY3, AT1G12064, AT3G15180, AT4G30150,
NAD-ME2, RBL3, GIP1, AT3G61829, AT1G12990, AT2G39650, AT1G76880, P4H2, AT1G28570, AT5G03660, AT5G49110, FRS10, AT5G17795, AT5G41265, AT2G45620, AT2G34100, TH1, AT3G03420, AT1G07840, AT4G29580, AT2G44940, ABCB16, AT2G17442, AT3G56120, TRX5,
AT1G65070, AT5G61940, AT3G50860, AT2G47350, AT3G42180, ACS10, AT1G76580, AT4G06534, AT3G12587, ASHR2, AT3G19630, AT1G72110, AT1G55365, AT4G36500, AT1G09483, AT4G17560, AT1G59833, AT3G01490, AT3G16780, SERPIN1, AT3G61826, AT4G11876, AT2G31610, ROF1, GAE6,
GAUT15, AT4G18530, AT5G23920, SRS7, ELF6, AT4G33355, GRP9, AT1G33415, CYP96A3, SIEL, AT1G51380, TRS120, AT5G65620, AT5G18220, SHV2, RHA3B, AT1G29470, Lhca6, AT5G17100, AT2G24615, AT1G06010, OLEO4, RD26, AT4G12240, AT1G27990,
MAPKKK18, TCP11, AT3G59052, VPS54, OHP, REP, AT3G27110, AGL98, AT1G12440, AT5G65990, GAUT11, ERD10, AT4G12650, cpHsc70-2, AT3G04040, AT5G56160, AT1G15825, AT5G49555, AT5G56020, AT2G37310, ROPGEF11, MPK4, BGAL3, PHOT2, AT2G35080,
MIR390a, BSK9, AT3G55940, AT1G13820, AT2G05812, ARSK1, CAT5, AT1G03350, CUC1, sks3, AT1G10090, AT3G19920, AT1G78780, ARR6, PIN5, AT5G55580, CRF3, MGT7, PLA2-BETA, IAA28, SMC3, UNG, AT1G04625, AT2G28720, AT1G60230,
AT3G01450, AT5G39940, EDA10, AT3G01570, AT5G07950, CCR1, BUBR1, PRA1.B2, AT4G24550, AGL15, AT1G33670, AT5G15140, AT5G55780, AT3G28230, AT2G47960, ARC6, AT1G51840, AT4G32272, RGF6, AT1G73940, UBP7, AT3G29075, NAC058, AT5G18710, AT5G61510,
LRL3, AT5G55508, emb2444, AT4G01400, UTR1, AT4G24170, PAR2, AT5G42060, PERK7, AT2G43235, BGLU1, MIR166d, LEA18, AT3G13580, AT2G22280, AT3G20390, AT5G41280, GLX2-1, OPT4, CHR5, AT1G72160, AT5G13830, AT3G22436, AT5G17830, AT2G36220,
AT3G62810, AT3G13686, AT4G22265, AT1G72120, AT2G37780, AT1G20530, AT3G24840, AT5G63100, WIP3, AT2G22088, AT1G23600, AT4G37660, AT3G15240, PGIP1, IQD20, CB5-A, APK4, NF-YA10, AT2G44175, AT1G62730, CYP705A4, AT3G44140, AT1G66870, AT1G23300, PRP4,
OEP16-1, AT5G50040, EYE, LST8-1, ABCI19, PME38, AT5G41940, GH9C3, CRY2, AT1G29760, AT2G27430, GSTF11, HP6, COR47, AT1G76270, YLS9, AT5G14680, AT2G20635, AT2G24410, AT4G28140, AT4G09587, KT2/3, AT3G07910, AT5G07970, LTP2,
AT2G45910, AT5G45230, RAD4, AT5G54210, AT2G43620, GulLO1, AT1G76920, AT1G70150, AT5G24760, AT3G17130, SQS2, TAG1, AT4G38810, PBC1, PGPS2, PEX1, MUB5, GlcNAc1pUT1, GLR2.2, AT2G41440, AT1G71760, AT2G47380, AT1G16850, AT3G57780, CER7,
AT5G12100, AT2G01060, AT3G53140, MYB65, AT4G14622, AT3G28330, AT2G31005, ATVPS33, AT5G49280, ADS2, LOG1, RAP2.6, EXLA2, MAN1, AT1G72240, AT4G09580, AT5G01670, PI-4KBETA2, AT5G21100, AT3G30460, AT3G17720, AT4G31010, UBC12, AT1G30590, AT1G26235,
AT1G19530, AT1G11930, FDM3, AT3G12950, AT5G55855, AT5G05430, AT1G80130, PEX6, QUA1, AT5G06700, AT3G11591, PDIL1-5, BGLU9, MTR4, AT1G75870, GB2, MYBC1, REV1, PTAC13, AT1G53935, TSF, AT3G05510, AT1G54520, ATECP31, SYP111,
ARIA, G6PD5, AT4G18070, CLPS3, NIC2, AT5G01790, AT2G42150, RTNLB13, CLPP6, AT1G01350, AT5G35510, AT1G71950, AT3G05905, CPR1, AT1G54420, AT3G06640, AT3G18310, AT3G43230, SPD1, AT3G10526, AT4G11745, ELC, AT5G20160, SCL30A, MENG,
AT1G05030, AT5G05190, CEJ1, RCD1, AT4G14100, UNE9, AT5G14600, AT5G49840, AT5G49320, PAP22, AT2G20830, PYL13, RAP2.9, TOM2A, AT5G63000, AT5G62930, TEX1, AT5G58510, AT5G58100, ASPGA1, AT1G20990, AT1G53200, AT4G17180, CASP1, AT5G56140,
AT1G44542, AT1G18440, AT2G47830, AT1G71850, SHY2, BARD1, ABCI21, RWA2, AT4G01140, PIPK11, XTH12, AT2G35970, AT2G33260, AT2G32820, BT3, AT5G11225, AT5G35100, TIM44-1, AT1G68770, AT4G20210, AT4G01130, AT5G01595, PAO3, MYC2, AT2G04495,
AT1G03700, AT1G23074, AT3G60300, AT2G21420, GH9B8, AT5G11810, AT1G72070, SD3, AXS2, APD2, AT1G11740, AT3G55573, AT1G36095, AT2G34360, AT3G55350, AT3G44840, AAO3, EMB1687, AT5G60990, AT5G39230, DEG14, AT5G37485, PP2A-1, SRPK4, MIR868,
AT3G50845, U2AF35B, PUP14, ABCG32, AT1G72210, RABA5E, AT3G50925, SUS2, AT2G22820, AT4G15475, ERD9, AT3G60972, AT2G38152, AT3G31051, BPM1, AT3G61870, AT3G44704, AMK2, AT5G50100, GILP, AT1G04684, PGM2, AT1G53633, AT2G47680, AT5G47570,
ARA-2, ENODL14, AT5G19950, AT1G73020, BSK10, TET13, AT3G19200, AT5G18525, AT1G47497, AT4G37895, AT5G37480, AT1G18460, PEX12, ABCG31, AT1G53540, SQP2, AN, AT1G06000, AT2G23120, AT3G03290, AT5G61710, AT2G21480, AT3G51750, AT1G05140, AT1G14590,
SHV3, AT1G77600, AT2G24780, AT3G05670, ILP1, PLA-I{beta]2, AT4G22160, AT1G60580, AT2G16990, AT5G39020, AT3G09405, SEP4, EDA11, NF-YC1, PRA1.B1, AT2G23840, AT5G59950, AT3G14870, AT5G49800, AT1G11100, AT4G28703, AT5G05750, AT4G17260, AT1G35430, TRX z,
AT4G29735, AT3G21371, AT3G41761, AT2G33705, PK1B, AT1G50270, PP2CG1, AT3G01210, CRF2, AT4G23271, VPS46.2, LRS1, ARPN, AT2G39240, AT4G21740, AT2G24420, AT3G60920, ATK1, G3Pp4, AT3G17080, SMC5, VAB1, AT5G54855, GATA12, SHN2,
LHCB6, AT5G24580, GRF1, UMAMIT16-psi, LSF1, AT5G54300, RLP32, AT2G45590, AT4G19720, AUG4, AT5G59140, KOM, AT1G71740, EDA3, BNS, AT1G65030, AT1G34580, MAGO, EMB1923, PAC, AT3G50280, AK-LYS1, AT4G01270, AT2G18010, AT3G17400,
AT1G79660, AT1G73875, SLP2, AT1G28610, AT1G05860, AT1G53640, AT1G28660, AT1G64490, bHLH093, AT1G67620, MTHFR2, UBC13, AT3G17150, AT5G11570, AT3G16580, MEE31, AT2G45600, SYP123, OZS1, AT2G43630, AT4G17440, MSD1, AT4G31140, AT1G73530, CYP83A1,
RAB18, AT3G07870, ENODL2, AT1G71730, HTA12, HOL2, AT5G13030, AT5G01280, LSH2, AT4G29310, GOS12, UCC3, AT4G09649, SPDS3, CYSB, SERAT1;1, AT5G47090, AT3G09870, AT5G63170, AT3G50340, AT1G78280, scpl50, AT5G60460, APL, AT2G05260,
AT2G01008, AT2G37585, AT5G49530, AT3G11405, HAG1, XTH8, AT1G21790, AT1G45165, CAC2, AT1G32290, HKL3, AT5G64730, AT5G24650, GCL1, AVA-P2, CYP96A5, WRKY4, AT1G68580, PYL12, TRX-M4, AT5G58530, AT4G17310, DRP3B, GDI, KEA2,
OFP4, SDS, EIF2, AT3G57470, PSBO1, TRM5, CAK4, AT2G06420, APEM9, AT3G06320, TPPI, AT3G01950, AT5G49920, AT2G04080, AT5G53270, PP7, AT2G40860, AT3G15585, AT2G47850, GolS3, AT4G16510, AT4G01000, ABCG12, AT3G15290, AT2G43930,
AT4G22380, AT2G47844, MYB42, AT5G27460, AT1G49200, NTMC2T5.2, AT3G49140, AT2G20723, UBL5, IAA5, SEC15A, AT1G69080, RABA1f, GPDHC1, HSFA3, AT3G53965, UMAMIT44, AAPT1, ROC7, MIS12, AT3G47200, AT1G04430, FT1, EML3, ATMAP4K ALPHA1,
RKL1, AT2G01990, AT3G12870, MLO5, AT3G60290, AT2G34590, TLP-3, CRK32, ATS, AT2G38730, OTP86, AT3G56470, AT1G03260, AT5G22180, AT1G04560, OBP1, AT1G61750, PSBQA, PGGT-I, ROS3, NodGS, AT5G17360, NIC3, AT4G08330, AT4G14096,
LHCA1, AT1G32860, ACS4, UGT72B3, MGT4, AT5G41590, AT1G33230, AT1G66510, AT2G25130, AT3G62620, AT4G19670, AT1G20070, ATS9, AT4G00590, PTR1, AT5G41450, TRM21, AT1G80230, BETA-VPE, EXO70D1, MGD1, ACHT3, NRAMP2, AT1G61575, AT4G36510,
SYP21, AT3G15548, AT5G51490, ATGP4, QUL1, PFK2, GSTU13, AT2G40770, AT3G02900, CRD1, AT3G25805, LDL1, THO5, AT2G42270, HSFA9, FBW2, AT1G53060, AT2G09388, GIK, VDAC2, AT5G10710, PAI2, AT5G63930, FP6, AT5G03030,
AT4G23950, AT4G34930, SLD1, AT5G58480, AT1G23270, AT3G48120, AT4G02940, AT5G48020, ARF17, FAD6, IP5PII, AGL14, AT1G76020, AT5G51180, AT4G22165, PAD2, AT3G58820, AT4G30830, AT3G10810, AT5G10820, AT4G00030, AT5G11770, AT5G39365, AT1G18680, SNOR95,
AT3G49230, SEN2, AT1G77620, AT1G02370, CSD2, CYP76C2, SHM4, AT4G19480, AT1G03730, AT3G16850, AT1G66553, SPHK2, AT1G21010, CRK31, AT1G64150, AT5G59080, MYB12, AT5G47360, 3xHMG-box2, IQD23, AT3G18880, AT5G55893, AT3G13350, AT5G09380, PIA1,
AT4G24090, AT3G61827, PAB7, TIM50, TOM6, AT5G22080, AT5G44720, NBP35, BSK3, LCR75, ATERDJ3A, AT1G15830, AT5G05435, OFP6, AT3G61420, IMD2, AT1G68500, AT1G73810, AT5G01970, AT2G37320, AT2G43590, AT2G44410, LCR72, AT4G02760, mtHsc70-1,
ACT8, AT5G66060, PP2-B15, AT2G40780, AT5G40310, AT4G27720, AT1G64760, GH9A1, AT5G66150, AT5G49435, AT3G62000, AT3G61010, AGL23, PP2-A3, AT1G30740, AT3G49645, ECR1, ALC, PLDP2, AT1G77830, AT3G28155, FRI, RABG3c, AT4G19610, PBC2,
PP2-A13, MEE67, BEH3, UBP25, AT1G25320, TIM13, AT5G10130, AT1G48145, AT3G23170, AT1G68570, AT2G43440, AT1G51410, AT5G63130, MCM8, emb1187, AT1G36150, AT2G04090, AT1G24620, AT5G17210, AT2G21180, AT3G25580, ChiC, AT1G80940, GH3.1, AT2G21700,
AT3G52830, AT5G19025, AT1G60505, AT5G54040, AT3G19340, AT2G41890, PSB27, CLC-E, BS14A, AT3G03580, AT1G64890, AT4G28930, BHLH92, AT3G03990, ARF18, AT3G44950, AT4G16630, MRLK, SPT42, AT2G05580, AT1G55152, TBL16, GLC, CPK4, AT3G49830,
AT5G16160, Tic20-II, AT3G03870, AT5G17540
